GO term: leukotriene transport
Species: Rattus norvegicus
Database: Gene Ontology annotations
Description: The directed movement of leukotrienes into, out of or within a cell, or between cells, by means of some agent such as a transporter or pore. Leukotrienes are linear C20 endogenous metabolites of arachidonic acid (icosa-5,8,11,14-tetraenoic acid) containing a terminal carboxy function and four or more double bonds (three or more of which are conjugated) as well as other functional groups.
Identifier: GO:0071716
Parent terms: is a icosanoid transport
Aspect: biological process
Evidence codes: IEA electronic annotation; IMP mutant phenotype; ISO sequence orthology; ISS sequence or structural similarity

Genes annotated directly (6):
- Abcc6 (ATP binding cassette subfamily C member 6): involved in, ISS; ISO
- Abcc3 (ATP binding cassette subfamily C member 3): involved in, ISS; ISO
- Abcc4 (ATP binding cassette subfamily C member 4): involved in, ISS; ISO
- Abcc10 (ATP binding cassette subfamily C member 10): involved in, IEA; ISO
- Abcc1 (ATP binding cassette subfamily C member 1): acts upstream of or within, ISO | involved in, ISS; IEA; ISO
- Abcc2 (ATP binding cassette subfamily C member 2): involved in, IMP PMID:10220572; IMP PMID:25539456; ISO
